GO term: photoreceptor cell terminal bouton
Species: Rattus norvegicus
Database: Gene Ontology annotations
Description: A specialized region of the axon terminus portion of a photoreceptor cell axon. A photoreceptor cell is a neuron specialized to detect and transduce light.
Identifier: GO:1990796
Parent terms: is a terminal bouton
Aspect: cellular component
Evidence codes: IDA direct assay; ISO sequence orthology

Genes annotated directly (3):
- Stx3 (syntaxin 3): located in, ISO
- Slc1a7 (solute carrier family 1 member 7): located in, ISO
- Rapgef3 (Rap guanine nucleotide exchange factor 3): located in, IDA PMID:19883736
